Gene class: Elevated expression in splatter (brain cell type)
Species: Homo sapiens
Database: Human Protein Atlas

Genes (97):
- ADRA1D (adrenoceptor alpha 1D): (group enriched, 6.0 nCPM)
- ANKRD30A (ankyrin repeat domain 30A): (cell type enhanced, 3.9 nCPM)
- ANKRD55 (ankyrin repeat domain 55): (group enriched, 84.2 nCPM)
- ARHGAP36 (Rho GTPase activating protein 36): (cell type enhanced, 9.9 nCPM)
- ASAH2 (N-acylsphingosine amidohydrolase 2): (cell type enriched, 14.0 nCPM)
- AVP (arginine vasopressin): (cell type enriched, 32.1 nCPM)
- C22orf42 (chromosome 22 open reading frame 42): (cell type enhanced, 2.7 nCPM)
- CALB1 (calbindin 1): (group enriched, 53.3 nCPM)
- CALCR (calcitonin receptor): (group enriched, 23.1 nCPM)
- CER1 (cerberus 1, DAN family BMP antagonist): (cell type enhanced, 1.7 nCPM)
- CHAT (choline O-acetyltransferase): (cell type enhanced, 3.0 nCPM)
- CHRDL2 (chordin like 2): (cell type enhanced, 1.3 nCPM)
- CORT (cortistatin): (cell type enhanced, 109.3 nCPM)
- CRABP1 (cellular retinoic acid binding protein 1): (cell type enhanced, 26.4 nCPM)
- CRHBP (corticotropin releasing hormone binding protein): (group enriched, 90.0 nCPM)
- DDC (dopa decarboxylase): (cell type enhanced, 1.3 nCPM)
- DGKK (diacylglycerol kinase kappa): (cell type enhanced, 12.5 nCPM)
- DLK1 (delta like non-canonical Notch ligand 1): (group enriched, 14.4 nCPM)
- DLX6 (distal-less homeobox 6): (group enriched, 5.4 nCPM)
- DRGX (dorsal root ganglia homeobox): (group enriched, 9.2 nCPM)
- EBF2 (EBF transcription factor 2): (cell type enhanced, 54.9 nCPM)
- EBF3 (EBF transcription factor 3): (cell type enhanced, 89.5 nCPM)
- ECEL1 (endothelin converting enzyme like 1): (cell type enriched, 16.1 nCPM)
- EXOC1L (exocyst complex component 1 like): (cell type enhanced, 2.7 nCPM)
- FEZF1 (FEZ family zinc finger 1): (cell type enhanced, 1.0 nCPM)
- FNDC9 (fibronectin type III domain containing 9): (cell type enhanced, 8.0 nCPM)
- GAD2 (glutamate decarboxylase 2): (group enriched, 193.3 nCPM)
- GAL (galanin and GMAP prepropeptide): (cell type enhanced, 11.2 nCPM)
- GBX1 (gastrulation brain homeobox 1): (group enriched, 3.3 nCPM)
- GHRH (growth hormone releasing hormone): (cell type enriched, 3.2 nCPM)
- GLP1R (glucagon like peptide 1 receptor): (cell type enhanced, 5.3 nCPM)
- GLRA1 (glycine receptor alpha 1): (cell type enhanced, 41.8 nCPM)
- GPR101 (G protein-coupled receptor 101): (group enriched, 6.2 nCPM)
- GPR151 (G protein-coupled receptor 151): (cell type enhanced, 3.1 nCPM)
- GUCA1A (guanylate cyclase activator 1A): (cell type enhanced, 3.4 nCPM)
- HCRT (hypocretin neuropeptide precursor): (cell type enhanced, 6.7 nCPM)
- HDC (histidine decarboxylase): (cell type enhanced, 16.5 nCPM)
- HMCN2 (hemicentin 2): (cell type enhanced, 17.0 nCPM)
- HOXB3 (homeobox B3): (cell type enhanced, 20.9 nCPM)
- HOXB7 (homeobox B7): (cell type enhanced, 5.4 nCPM)
- HOXB8 (homeobox B8): (cell type enriched, 2.1 nCPM)
- HOXD3 (homeobox D3): (cell type enhanced, 22.4 nCPM)
- IL11 (interleukin 11): (cell type enhanced, 3.9 nCPM)
- IL1RAPL2 (interleukin 1 receptor accessory protein like 2): (cell type enhanced, 702.1 nCPM)
- ISL1 (ISL LIM homeobox 1): (group enriched, 5.8 nCPM)
- KCNH6 (potassium voltage-gated channel subfamily H member 6): (cell type enhanced, 5.7 nCPM)
- KISS1R (KISS1 receptor): (cell type enhanced, 7.8 nCPM)
- KLB (klotho beta): (cell type enhanced, 5.1 nCPM)
- KLHL1 (kelch like family member 1): (cell type enhanced, 326.0 nCPM)
- KLK4 (kallikrein related peptidase 4): (group enriched, 1.9 nCPM)
- LBHD2 (LBH domain containing 2): (group enriched, 2.0 nCPM)
- LHX3 (LIM homeobox 3): (cell type enriched, 1.0 nCPM)
- LHX8 (LIM homeobox 8): (group enriched, 3.3 nCPM)
- LHX9 (LIM homeobox 9): (cell type enhanced, 9.3 nCPM)
- LMX1B (LIM homeobox transcription factor 1 beta): (group enriched, 13.4 nCPM)
- MAB21L2 (mab-21 like 2): (group enriched, 6.2 nCPM)
- NCAPG (non-SMC condensin I complex subunit G): (cell type enhanced, 6.0 nCPM)
- NMU (neuromedin U): (group enriched, 9.7 nCPM)
- NOS1 (nitric oxide synthase 1): (cell type enhanced, 285.6 nCPM)
- NPY (neuropeptide Y): (cell type enriched, 1711.7 nCPM)
- NTMT2 (N-terminal Xaa-Pro-Lys N-methyltransferase 2): (cell type enhanced, 1.1 nCPM)
- NXPH2 (neurexophilin 2): (group enriched, 107.0 nCPM)
- ONECUT3 (one cut homeobox 3): (cell type enhanced, 1.5 nCPM)
- OR8A1 (olfactory receptor family 8 subfamily A member 1): (cell type enhanced, 1.8 nCPM)
- OTP (orthopedia homeobox): (group enriched, 3.9 nCPM)
- OXT (oxytocin/neurophysin I prepropeptide): (group enriched, 16.0 nCPM)
- PCP4L1 (Purkinje cell protein 4 like 1): (group enriched, 27.8 nCPM)
- PDE11A (phosphodiesterase 11A): (cell type enhanced, 4.5 nCPM)
- PHOX2B (paired like homeobox 2B): (cell type enriched, 1.6 nCPM)
- PKP1 (plakophilin 1): (cell type enhanced, 1.8 nCPM)
- PLSCR5 (phospholipid scramblase family member 5): (group enriched, 3.5 nCPM)
- PMCH (pro-melanin concentrating hormone): (cell type enhanced, 8.5 nCPM)
- POU4F1 (POU class 4 homeobox 1): (group enriched, 2.4 nCPM)
- PRPH (peripherin): (cell type enhanced, 3.2 nCPM)
- PRSS56 (serine protease 56): (cell type enhanced, 4.2 nCPM)
- SACK1B (scaffolding CK1 anchoring protein B): (group enriched, 1.0 nCPM)
- SCGB3A1 (secretoglobin family 3A member 1): (cell type enhanced, 1.8 nCPM)
- SCN7A (sodium voltage-gated channel alpha subunit 7): (cell type enhanced, 129.4 nCPM)
- SHISAL2B (shisa like 2B): (cell type enhanced, 3.9 nCPM)
- SKOR2 (SKI family transcriptional corepressor 2): (cell type enriched, 5.6 nCPM)
- SLC17A6 (solute carrier family 17 member 6): (group enriched, 69.6 nCPM)
- SLC27A6 (solute carrier family 27 member 6): (group enriched, 70.0 nCPM)
- SLC32A1 (solute carrier family 32 member 1): (group enriched, 19.4 nCPM)
- SLC5A7 (solute carrier family 5 member 7): (cell type enhanced, 14.6 nCPM)
- SLC6A4 (solute carrier family 6 member 4): (cell type enhanced, 6.2 nCPM)
- SST (somatostatin): (group enriched, 546.4 nCPM)
- STC1 (stanniocalcin 1): (group enriched, 11.5 nCPM)
- SYNE4 (spectrin repeat containing nuclear envelope family member 4): (group enriched, 10.2 nCPM)
- TAC1 (tachykinin precursor 1): (group enriched, 135.8 nCPM)
- TACR1 (tachykinin receptor 1): (cell type enhanced, 155.2 nCPM)
- TACR3 (tachykinin receptor 3): (cell type enhanced, 28.5 nCPM)
- TCHH (trichohyalin): (cell type enhanced, 1.6 nCPM)
- TFAP2D (transcription factor AP-2 delta): (cell type enhanced, 5.0 nCPM)
- TLL2 (tolloid like 2): (cell type enhanced, 30.5 nCPM)
- TMEM114 (transmembrane protein 114): (cell type enhanced, 2.6 nCPM)
- TPH2 (tryptophan hydroxylase 2): (cell type enhanced, 28.5 nCPM)
- TRH (thyrotropin releasing hormone): (cell type enhanced, 9.9 nCPM)
